GO term: xanthine catabolic process
Species: Candida parapsilosis CDC317
Database: Gene Ontology annotations
Description: The chemical reactions and pathways resulting in the breakdown of xanthine, 2,6-dihydroxypurine, a purine formed in the metabolic breakdown of guanine but not present in nucleic acids.
Identifier: GO:0009115
Synonyms: xanthine breakdown; xanthine catabolism; xanthine degradation
Parent terms: is a purine nucleobase catabolic process; is a xanthine metabolic process
Aspect: biological process
Evidence codes: IEA electronic annotation

Genes annotated directly (1):
- CPAR2_214150 (uncharacterized protein): acts upstream of or within, IEA
